# neurodegeneration with brain iron accumulation 6

Organism: Rattus norvegicus
Source: Alliance of Genome Resources disease annotations
Evidence codes: IEA electronic annotation

A neurodegeneration with brain iron accumulation that has material basis in autosomal recessive inheritance of mutation in the COASY gene on chromosome 17q21.2.

Associated genes (2):
- Dcakd (dephospho-CoA kinase domain containing): implicated via orthology, IEA based on CAB5 (Sce)
- Coasy (Coenzyme A synthase): implicated via orthology, IEA based on COASY (Hsa), Coasy (Mmu), Ppat-Dpck (Dme)

Identifier: DOID:0110740
Synonyms: COASY protein-associated neurodegeneration; CoPAN; NBIA6; Neurodegeneration with brain iron accumulation due to COASY mutation
Parent terms: is a autosomal recessive disease; is a neurodegeneration with brain iron accumulation
